Gene set: MP:0005480 increased circulating triiodothyronine level
Species: Mus musculus
Database: Enrichr library MGI Mammalian Phenotype 2017
Set type: genes associated with a phenotype

Genes (10):
Cpe, Gpd2, Slc16a2, Agrp, Thra, Ncoa1, Thrb, Dio1, Vipr2, THUMPD3-AS1
